GO term: regulation of filopodium assembly
Species: Mus musculus
Database: Gene Ontology annotations
Description: Any process that modulates the frequency, rate or extent of the assembly of a filopodium, a thin, stiff protrusion extended by the leading edge of a motile cell such as a crawling fibroblast or amoeba, or an axonal growth cone.
Identifier: GO:0051489
Synonyms: regulation of filopodia biosynthesis; regulation of filopodia formation; regulation of filopodium formation
Parent terms: is a regulation of plasma membrane bounded cell projection assembly
Regulates: regulates filopodium assembly
Child terms with annotated genes: negative regulation of filopodium assembly (4); positive regulation of filopodium assembly (37)
Aspect: biological process
Evidence codes: IBA biological aspect of ancestor; IEA electronic annotation; IMP mutant phenotype; ISO sequence orthology; ISS sequence or structural similarity

Genes annotated directly (15):
- Rab17 (RAB17, member RAS oncogene family): involved in, IMP PMID:22291024
- Dmtn (dematin actin binding protein): involved in, ISS; IEA; ISO
- Dbn1 (drebrin 1): involved in, ISO
- Dnm3 (dynamin 3): involved in, ISO
- Ppp1r16b (protein phosphatase 1, regulatory subunit 16B): involved in, ISS
- Ppp1r9a (protein phosphatase 1, regulatory subunit 9A): involved in, ISO
- Abitram (actin binding transcription modulator): involved in, IMP PMID:24782708; IBA
- Myo10 (myosin X): involved in, ISS; IBA; IEA; ISO
- Cdc42 (cell division cycle 42): involved in, ISS; IBA; IEA; ISO
- Cln3 (CLN3 lysosomal/endosomal transmembrane protein, battenin): acts upstream of or within, IMP (regulates filopodium assembly) PMID:24792215
- Ephb2 (Eph receptor B2): involved in, ISO; IEA
- Trpm2 (transient receptor potential cation channel, subfamily M, member 2): involved in, ISS; IEA; ISO
- Fmr1 (fragile X messenger ribonucleoprotein 1): involved in, IMP PMID:16631377; IEA; ISO
- Stau2 (staufen double-stranded RNA binding protein 2): involved in, ISO; IEA
- Gpm6a (glycoprotein m6a): involved in, IBA

Genes annotated directly: involved in, IEA; ISO (4):
- Rab5a (RAB5A, member RAS oncogene family)
- Arf6 (ARF GTPase 6)
- Gap43 (growth associated protein 43)
- Daam2 (dishevelled associated activator of morphogenesis 2)

Further genes annotated to more specific terms (37):
- Actr3 (ARP3 actin-related protein 3)
- Agrn (agrin)
- Arap1 (ArfGAP with RhoGAP domain, ankyrin repeat and PH domain 1)
- Arhgap44 (Rho GTPase activating protein 44)
- Arpc2 (actin related protein 2/3 complex, subunit 2)
- Ccl21a (C-C motif chemokine ligand 21 (serine))
- Ccl21b (C-C motif chemokine ligand 21B (leucine))
- Ccr7 (C-C motif chemokine receptor 7)
- Dock11 (dedicator of cytokinesis 11)
- Dpysl3 (dihydropyrimidinase-like 3)
- Espn (espin)
- Fnbp1l (formin binding protein 1-like)
- Fscn1 (fascin actin-bundling protein 1)
- Mien1 (migration and invasion enhancer 1)
- Myo3a (myosin IIIA)
- Myo3b (myosin IIIB)
- Neurl1a (neuralized E3 ubiquitin protein ligase 1A)
- Nlgn1 (neuroligin 1)
- Nrp1 (neuropilin 1)
- Nrxn1 (neurexin I)
- Nsf (N-ethylmaleimide sensitive fusion protein)
- Palm (paralemmin)
- Pik3r1 (phosphoinositide-3-kinase regulatory subunit 1)
- Plppr5 (phospholipid phosphatase related 5)
- Prkcd (protein kinase C, delta)
- Prkcq (protein kinase C, theta)
- Rab3ip (RAB3A interacting protein)
- Rac1 (Rac family small GTPase 1)
- Rala (Ras like proto-oncogene A)
- Rhoq (ras homolog family member Q)
- Ripor2 (RHO family interacting cell polarization regulator 2)
- Srf (serum response factor)
- Tenm2 (teneurin transmembrane protein 2)
- Tgfb3 (transforming growth factor, beta 3)
- Tgfbr1 (transforming growth factor, beta receptor I)
- Wasl (WASP like actin nucleation promoting factor)
- Zmynd8 (zinc finger, MYND-type containing 8)
